# Tongue-basal Cell

Organism: Homo sapiens
Source: Enrichr library Tabula Sapiens
Set type: marker genes of a cell type
Resource: https://tabula-sapiens-portal.ds.czbiohub.org/

Genes (100):
MT-CO3, MT-ND5, RPS3, RPS9, MT-ND1, SPINK5, SPRR2D, S100A2, RPL39, VMP1, RPL13A, RPS15, MT-ND2, RPL18, RPL35A, RPLP1, RPL7A, S100A9, RPL11, KRTDAP, IER3, ANXA2, PERP, CSTA, SPRR2E,
RPS28, RPL10A, CSTB, FABP5, HSPB1, MT-CO1, TACSTD2, RPLP2, EEF1A1, MT-ATP6, LY6D, SPRR1B, GSTP1, PI3, RPL37, RPS27, RPL34, DSG3, RPS21, ACTG1, RPL29, DST, RPS19, S100A8, RPL36,
CRNN, RPS3A, KRT14, RPS15A, GAPDH, RPL41, RPS14, ANXA1, KRT5, KRT6A, RPS18, RPL19, MT-ND3, RPL6, RPL12, S100A11, RPS27A, RPL37A, RPL8, PTMA, RPL28, KRT16, RPS23, RPS24, RPL32,
KRT6B, HSP90AA1, S100A7, RHCG, RPS2, RPL3, RPL18A, HSP90AB1, SPRR3, EMP1, SBSN, RPS4X, MT-CO2, RPS6, MT-CYB, AHNAK, RPS16, TPT1, KRT13, RPL30, MT-ND4, CNFN, RPS8, RPS11, SPRR2A
